# ZNF697 (zinc finger protein 697)

Organism: Homo sapiens
Source: ChEA3 tissue library, hematopoietic
Content: genes co-expressed with the factor in samples of this tissue

Co-expressed genes (300):
RPL6P12, CRIPTOP7, CNTF, RP11-82O2.2, GAGE12F, GAGE12G, ABCB10P4, RP11-420L9.2, PTH2, PSEN2, RP11-752P2.1, GAGE2A, RP11-325L12.5, RP11-69H14.9, VWA1, RCOR2, HJV, CASP9, COLGALT2, FGF21, PACSIN3, ARL2-SNX15, POLR2CP1, RP13-16H11.9, TEAD1,
GDPD3, PANX1, AFDN, FSCN1, GAGE13, AC012512.1, SPRY4, HEPH, ASNS, ERICH2, ALDH1A2, ATP1A1, AP1S1, CTB-23I7.1, SLC39A7, MAGEA9B, PTPN12, NFE2L1, ATP2A2, RPL23AP47, SLC25A24P2, RP11-295K3.1, TRIM3, B4GALNT1, CDC50A,
ARHGEF25, PRAME, ERF, MLYCD, RFPL4B, PTPN21, MTSS2, GAGE2E, NCOR1P2, RP11-536P16.5, CNOT12, SERPINH1, SMPDL3A, CTD-2561J22.1, GS1-600G8.4, CAMSAP2, OR51B4, MAGEA12, RP11-400K9.2, CDC42BPB, SNX7, ADAMTS7, DAB2IP, PLXNA1, CKMT1A,
MYO1B, RABEPKP1, SEPTIN10, VEGFA, RHOBTB3, NACC1, FLNC, RP11-30H9.1, CEP170B, TMEM54, SEMA3F, ELK1, CKMT1B, XPR1, YKT6, RP11-215A19.2, IFITM10, CCDC71L, SELENON, MAGEA2, DKK3, AC002486.2, RHOXF2, SPRR2D, ITGB1,
NDST1, SNPH, MAGEC2, TNFRSF12A, PEA15, SLC4A2, PFDN6, EPHA2, MTNR1A, MMP14, SYT11, TMEM163, AMOTL2, SESN2, LIN28B, OR8G3, YWHAG, UNC5B, TENM3, DSP, DVL1, LRRC59, SDC4, CLIC4, TBX18,
PSAT1, RP11-564D11.3, CDC42EP1, RP11-111E14.2, SLC39A14, TEAD2, PASD1, SOX9, NUAK1, MAGEB1, SEPTIN8, LINC03040, PFN2, RP11-295D4.7, SLC7A5, NCAPD2, LRIG3, GJA1, WLS, PICALM, B4GALNT4, ITGAV, SHC1, APP, EPAS1,
ACVR1B, ANTXR1, ERRFI1, MAP7D1, NCS1, USP20, MAGEA6, COL4A2, SCARF2, KRT12, HIRA, SH3PXD2B, SCD, RAB35, RP11-343C2.11, CCND1, PDLIM4, BCL9L, PPP1R14C, RP11-359E7.3, PTMS, NSMF, GLIS2, RPL23AP42, SP6,
PERP, MAP1B, DLX1, ROR2, BOK, FAT1, GATA6, PCDH1, FIBIN, EIF4A1, CDH24, FHOD3, GOLGA2P7, GRB7, HMGA1, ATN1, IQSEC2, NES, CBARP, SPSB1, CTC-360G5.8, KLK13, CDS1, TMEM198, ITGB5,
KITLG, PCGF2, DLG5, SMARCA1, MRAS, BAMBI, CELSR2, PDIA3, AGRN, CHAC1, SLC2A12, SLC6A6, SEC61A1, CPED1, ABL1, OPLAH, OR2C3, PITX2, TFAP2A, SAGE1, MEIS3P1, ACTN4, ZNF33A, KRT19, UBE2Q1,
RP11-12A20.13, RAD23B, OLFM2, RRBP1, ASNSP1, HYOU1, CBS, ITPR3, RP11-73M18.2, RAB5C, SMAD6, AC104131.1, COL4A1, GARS1, GGT7, ALCAM, TNFRSF10B, ZNF598, SENP3, ZCCHC24, PKP3, EIF4H, CTXN1, MAGEB2, KDELR2,
CAP2, POPDC3, SKI, SH3BP5L, SURF4, TLNRD1, COL5A2, LYPD6, HOXB9, ETV1, GRINA, SPTAN1, GJD3, HAS3, VARS1, AC234582.1, ANXA2, MSN, SCYL1, FGFRL1, OR6W1P, KRT18, SLC26A10P, FAM3C2P, SLC8A2,
GAL, CYCSP28, PLEC, SCAF1, IGHVII-44-2, GANAB, KLC2, MAGEC1, SBNO2, IGSF3, RP11-456J20.1, TRAF4, ALG1L13P, SPMIP3, RGMB, ZNF664, PCBP4, COL4A6, HSPA12A, DDIT4, TRGV6, ODC1, RP11-555K2.2, FNDC4, SLIT2
